Organism: Homo sapiens
Source: miEAA, miRWalk GO mature

microRNAs (6):
hsa-miR-484, hsa-miR-615-3p, hsa-miR-34a-5p, hsa-miR-222-3p, hsa-miR-335-5p, hsa-miR-423-3p

microRNA set: GO0016888 endodeoxyribonuclease activity producing 5 phosphomonoesters
